Therapeutic Target Database, clinical trial target

Drugs by highest clinical status
Phase 2: Managlinat dialanetil (modulator); MB07803 (modulator)
Investigative: 1-(4-aminophenylsulfonyl)-3-(2-mercaptoethyl)urea (inhibitor); 2,5-Anhydroglucitol-1,6-Biphosphate (inhibitor); Fructose-6-Phosphate (inhibitor); 1-(2-mercaptoethyl)-3-(m-tolylsulfonyl)urea (inhibitor); 4-(4-(4-Nitrophenyl)thiazol-2-ylamino)phenol (inhibitor); 3-(4-(4-Hydroxyphenyl)thiazol-2-ylamino)phenol (inhibitor); 2-(4-(4-Hydroxyphenyl)thiazol-2-ylamino)phenol (inhibitor); N-(5-chlorobenzo[d]oxazol-2-yl)benzenesulfonamide (inhibitor); 4-(2-amino-1,3-thiazol-4-yl)phenol (inhibitor); 4,6-Dichloro-1H-indole-2-carboxylic acid (inhibitor)

Function: Catalyzes the hydrolysis of fructose 1,6-bisphosphate to fructose 6-phosphate in the presence of divalent cations, acting as a rate-limiting enzyme in gluconeogenesis. Plays a role in regulating glucose sensing and insulin secretion of pancreatic beta-cells. Appears to modulate glycerol gluconeogenesis in liver. Important regulator of appetite and adiposity; increased expression of the protein in liver after nutrient excess increases circulating satiety hormones and reduces appetite-stimulating neuropeptides and thus seems to provide a feedback mechanism to limit weight gain.
Class: Phosphoric monoester hydrolase
Synonyms: FBPase; D-fructose-1,6-bisphosphate 1-phosphohydrolase
Gene: FBP1; FBP2
Target: Fructose-1,6-bisphosphatase (FBP)
